GO term: tricuspid valve development
Species: Macaca mulatta
Database: Gene Ontology annotations
Description: The progression of the tricuspid valve over time, from its formation to the mature structure.
Identifier: GO:0003175
Parent terms: is a atrioventricular valve development
Child terms with annotated genes: tricuspid valve morphogenesis (6)
Aspect: biological process
Evidence codes: IEA electronic annotation

Genes annotated directly (1):
- TBX20 (T-box transcription factor 20): involved in, IEA

Further genes annotated to more specific terms (6):
- ADAMTS19 (ADAM metallopeptidase with thrombospondin type 1 motif 19)
- BMPR1A (bone morphogenetic protein receptor type 1A)
- BMPR2 (bone morphogenetic protein receptor type 2)
- HEY2 (hes related family bHLH transcription factor with YRPW motif 2)
- TGFBR2 (transforming growth factor beta receptor 2)
- ZFPM1 (zinc finger protein, FOG family member 1)
